# Ullrich congenital muscular dystrophy

Organism: Xenopus tropicalis
Source: Alliance of Genome Resources disease annotations
Evidence codes: IEA electronic annotation

A congenital muscular dystrophy that is characterized by congenital weakness, hypotonia, proximal joint contractures, marked hyperlaxity of the distal joints, with a loss of ambulation (if achieved) and uniform respiratory insufficiency during childhood that has material basis in mutations in COL6A1, COL6A2 and COL6A3 genes.

Associated genes (1):
- col6a3 (collagen type VI alpha 3 chain): implicated via orthology, IEA based on Col6a3 (Mmu), col6a3 (Dre)

Further genes annotated to more specific terms (2):
- col12a1 (collagen, type XII, alpha 1)
- col6a2 (collagen, type VI, alpha 2)

Identifier: DOID:0050558
Synonyms: late onset scleroatonic familial myopathy; muscular dystrophy, Ullrich type; scleroatonic muscular dystrophy; UCMD; Ullrich disease; Ullrich scleroatonic muscular dystrophy
Parent terms: is a autosomal dominant disease; is a autosomal recessive disease; is a Sclerosis; is a Collagen VI-related Myopathy
Child terms with annotated genes: Ullrich congenital muscular dystrophy 1B (1); Ullrich congenital muscular dystrophy 1C (1); Ullrich congenital muscular dystrophy 2 (1)
